Disease: advanced sleep phase syndrome 2
Species: Homo sapiens
Database: Alliance of Genome Resources disease annotations
Description: An advanced sleep phase syndrome that has material basis in heterozygous mutation in the CSNK1D gene on chromosome 17q25.
Identifier: DOID:0110012
Synonyms: familial advanced sleep phase syndrome 2; FASPS2
Parent terms: is a advanced sleep phase syndrome
Evidence codes: IAGP association of genotype and phenotype

Associated genes (1):
- CSNK1D (casein kinase 1 delta): implicated, IAGP
